GeneRIF Biological Term Annotations
Organism: Homo sapiens
Source: Harmonizome
Statements describing functions of genes distilled from biomedical publications

## vkorc1l1
vitamin K epoxide reductase complex, subunit 1-like 1.  (NCBI Entrez Gene Database, 154807)
Genes: VKORC1, VKORC1L1

## gnao1
guanine nucleotide binding protein (G protein), alpha activating activity polypeptide O.  (NCBI Entrez Gene Database, 2775)
Genes: BCL2, CHD2, GNAO1

## apoe2
Genes: APOE, BDNF, PCSK9

## numbl
numb homolog (Drosophila)-like.  (NCBI Entrez Gene Database, 9253)
Genes: LNX1, NFKB1, NUMBL, TRAF5, TRAF6

## dimerumic
Genes: JUN, MMP7

## heptameric
Genes: C4BPA, CAV1, HSPE1, NLRC5, RAI1, UPF1

## embelin
A hydroxybenzoquinone that is 1,4-benzoquinone substituted by hydroxy groups at positions 2 and 5 and an undecyl group at position 3. Isolated from, Lysimachia punctata and Embelia ribes, it exhibits antimicrobial, antineoplastic and inhibitory activity towards hepatitis C protease. (Chemical Entities of Biological Interest Ontology, CHEBI_4778)
Genes: AKT1, KRAS, SHH, XIAP

## rmgi
Genes: AKT1, FUT1, FUT3, PIK3CG

## caki
Genes: AKT1, CFLAR, NFKB1, PAWR

## lactoperoxidase
Genes: CD79A, EPX, HTN3, LPO, MPO

## scutellarin
The glycosyloxyflavone which is the 7-O-glucuronide of scutellarein. (Chemical Entities of Biological Interest Ontology, CHEBI_61278)
Genes: CYP1A2, SLCO2B1

## dulanermin
Genes: FUT3, FUT6, GALNT14

## maculopapular
Genes: FASLG, HLA-B, TNFRSF8

## snu638
Genes: FAS, FASLG, MMP2, MMP9, SLPI

## sephs1
selenophosphate synthetase 1. This gene encodes an enzyme that synthesizes selenophosphate from selenide and ATP. Selenophosphate is the selenium donor used to synthesize selenocysteine, which is co-translationally incorporated into selenoproteins at in-frame UGA codons. [provided by RefSeq, Sep 2010] (NCBI Entrez Gene Database, 22929)
Genes: SEPHS1, SEPSECS

## sulfuretin
Genes: MIR30C1, MMP9

## ndufb8
NADH dehydrogenase (ubiquinone) 1 beta subcomplex, 8, 19kDa.  (NCBI Entrez Gene Database, 4714)
Genes: NDUFB8, PTEN

## rgl2
ral guanine nucleotide dissociation stimulator-like 2.  (NCBI Entrez Gene Database, 5863)
Genes: EGR1, RALB, RGL2, SAMD9

## crtc1
CREB regulated transcription coactivator 1.  (NCBI Entrez Gene Database, 23373)
Genes: CRTC1, STK11

## hhua
Genes: FAS, STAT3

## haspin
Genes: AURKB, BUB1, HASPIN, PLK1

## laptm4b
lysosomal protein transmembrane 4 beta.  (NCBI Entrez Gene Database, 55353)
Genes: CREB1, EGFR, IGF1, LAPTM4B

## prr3
proline rich 3.  (NCBI Entrez Gene Database, 80742)
Genes: ABCF1, GNL1, PTK2

## nihovcar3
Genes: GRN, MUC16, TSHR

## brk1
BRICK1, SCAR/WAVE actin-nucleating complex subunit.  (NCBI Entrez Gene Database, 55845)
Genes: BRK1, SP1

## lst
Genes: ADRA2B, ADRB2

## tacc
Genes: ADRB2, ESR2, KAT2A

## arl
Genes: ARL5B, GCC2

## aria
Genes: BIRC2, BIRC3, ECSCR

## trappc4
trafficking protein particle complex 4.  (NCBI Entrez Gene Database, 51399)
Genes: MAPK1, TRAPPC4

